atrial septal defect 7
Homo sapiens, GenCC gene-disease validity submissions

Identifier: MONDO:0007173

Genes (1):
- NKX2-5 (NK2 homeobox 5): strong (autosomal dominant, Ambry Genetics); strong (autosomal dominant, Genomics England PanelApp); strong (autosomal dominant, Labcorp Genetics (formerly Invitae)) PMID:9651244 PMID:15810002; strong (autosomal dominant, Laboratory for Molecular Medicine); 2 more
